endoplasmic reticulum-plasma membrane contact site
Candida dubliniensis CD36, Gene Ontology annotations

A contact site between the endoplasmic reticulum membrane and the plasma membrane, structured by bridging complexes.

Identifier: GO:0140268
Synonyms: endoplasmic reticulum-plasma membrane contact junction; EPCS; ER-plasma membrane contact site; ER-PM contact site
Parent terms: is a organelle membrane contact site
Aspect: cellular component
Evidence codes: IEA electronic annotation

Genes annotated directly (1):
- CD36_60900 (uncharacterized protein): located in, IEA
